# regulation of signal transduction

Organism: Mus musculus
Source: Gene Ontology annotations
Aspect: biological process
Further genes annotated only to more specific terms: 3237
Evidence codes: IBA biological aspect of ancestor; IDA direct assay; IEA electronic annotation; IMP mutant phenotype; ISO sequence orthology; ISS sequence or structural similarity

Any process that modulates the frequency, rate or extent of signal transduction.

Genes annotated directly (19):
- Vip (vasoactive intestinal polypeptide): acts upstream of or within, IMP PMID:21737879
- Cdk13 (cyclin dependent kinase 13): involved in, IEA; ISO
- Ncln (nicalin): involved in, IEA; IBA
- Runx1 (runt related transcription factor 1): acts upstream of or within, IMP PMID:21464233
- Afap1 (actin filament associated protein 1): involved in, IBA; ISO
- Cripto (cripto, EGF-CFC family member): acts upstream of or within, IDA PMID:17936261
- Acvr2a (activin receptor IIA): acts upstream of or within, IDA PMID:17936261
- Crk (Crk proto-oncogene, adaptor protein): involved in, IEA; ISO
- Ptpn1 (protein tyrosine phosphatase, non-receptor type 1): involved in, ISS; IEA; ISO
- Ulk4 (unc-51-like kinase 4): acts upstream of or within, IMP PMID:35522199
- Cdc42se2 (CDC42 small effector 2): involved in, ISS; ISO
- Furin (furin, paired basic amino acid cleaving enzyme): acts upstream of or within, IDA PMID:17936261
- Ccnk (cyclin K): involved in, ISO
- Acvr1b (activin A receptor, type 1B): acts upstream of or within, IDA PMID:17936261
- Acvr2b (activin receptor IIB): acts upstream of or within, IDA PMID:17936261
- Nodal (nodal growth differentiation factor): acts upstream of or within, IDA PMID:17936261
- Mgll (monoglyceride lipase): involved in, IMP PMID:17700715
- Gnas (GNAS complex locus): involved in, ISO
- Ugcg (UDP-glucose ceramide glucosyltransferase): involved in, IMP PMID:23554574

Genes annotated directly: involved in, IEA (56):
Esr2 Spry2 Usp47 Prkcd Grem2 Spred1 Gpc1 Spry3 Faim Mapk8ip1 Gpc6 Itgb1bp1 Cnksr2 Pten Cnksr3 Itga3 Nlgn1 Park7 Nlgn3 Nkx3-1 Hic1 Faiml Spry1 Wwox Igbp1
Ppp1r2 Htt Ndp Bmp7 Spred3 Lcmt1 Phip Rgs22 Esr1 Igbp1b Spred2 Erbb4 Nlgn2 2810408A11Rik Prkcb Rpgrip1l Gpc3 Gpc5 Faf1 Gpha2 Hif1an Nlk Usp34 Spry4 Grem1
Mapk8ip2 Cd3e Gpc4 Gpc2 Pink1 Tax1bp3

Genes annotated directly: involved in, IBA (35):
Ncald Kazald1 Dtnbp1 Guca1a Kcnip3 Lurap1l Igfbpl1 Kcnip4 Hpcal4 Ppp6r2 Guca1b Hpcal1 Veph1 Ppp6r3 Jmjd7 Ncs1 Ncoa5 Tyw5 Grk6 Dbndd2 Clxn Strn Grk4 Vsnl1 Kcnip1
Hspbap1 Kdm8 Ppp6r1 Hpca Kcnip2 Grk5 Dbndd1 Rcvrn Igfbp7 Grk1

Identifier: GO:0009966
Parent terms: is a regulation of cell communication; is a regulation of signaling; is a regulation of response to stimulus
Regulates: regulates signal transduction
Child terms with annotated genes: regulation of cytokine-mediated signaling pathway (175); signal complex assembly (2); regulation of G protein-coupled receptor signaling pathway (182); regulation of smoothened signaling pathway (123); regulation of Toll signaling pathway (6); regulation of Notch signaling pathway (103); regulation of abscisic acid-activated signaling pathway (1); positive regulation of signal transduction (1827); negative regulation of signal transduction (1521); regulation of signaling receptor activity (81); regulation of platelet-derived growth factor receptor signaling pathway (30); adaptation of signaling pathway (28); regulation of Wnt signaling pathway (339); regulation of vascular endothelial growth factor receptor signaling pathway (34); regulation of brain-derived neurotrophic factor receptor signaling pathway (2); regulation of lipopolysaccharide-mediated signaling pathway (32); regulation of signal transduction by receptor internalization (1); regulation of fibroblast growth factor receptor signaling pathway (32); regulation of insulin-like growth factor receptor signaling pathway (25); regulation of insulin receptor signaling pathway (102); regulation of antigen receptor-mediated signaling pathway (85); regulation of neurotrophin TRK receptor signaling pathway (17); regulation of Fc receptor mediated stimulatory signaling pathway (14); regulation of growth hormone receptor signaling pathway (9); regulation of pattern recognition receptor signaling pathway (224); regulation of transmembrane receptor protein serine/threonine kinase signaling pathway (275); modulation of excitatory postsynaptic potential (76); modulation of inhibitory postsynaptic potential (17); extracellular regulation of signal transduction (1); regulation of glutamate receptor signaling pathway (16); regulation of vascular endothelial growth factor signaling pathway (31); regulation of ERBB signaling pathway (79); regulation of ephrin receptor signaling pathway (3); regulation of Fas signaling pathway (5); regulation of sphingolipid mediated signaling pathway (3); regulation of hepatocyte growth factor receptor signaling pathway (5); regulation of intracellular signal transduction (2143); regulation of glucose mediated signaling pathway (4); regulation of neuronal signal transduction (1); regulation of receptor signaling pathway via STAT (123); regulation of postsynapse to nucleus signaling pathway (2); signal clustering (1); regulation of CD40 signaling pathway (6); regulation of integrin-mediated signaling pathway (25); regulation of apoptotic signaling pathway (441); regulation of semaphorin-plexin signaling pathway (7)
